Gene set: PMC10705753__F1
Species: Homo sapiens
Database: Harmonizome dataset PFOCR Pathway Figure Associations 2024
Description: Illustration of semaphorin 6A–D signaling pathways and their interaction with the cellular molecular network in cancer cells (Pathway Figure Optical Character Recognition, )
Study: PMC10705753
Link: https://pfocr.wikipathways.org/figures/PMC10705753__F1.html
Set type: pathway
Association: protein-pathway associations extracted from figures in published literature
Measurement: association by literature curation

Genes (18):
CCND1, CTNNB1, ECD, FGFR1, GNG11, HES1, NOTCH1, PPARA, RHOA, SEMA6B, SEMA6C, SEMA6D, SNAI2, SRC, STAT3, TCF4, ZEB1, ZEB2
